abnormal thyroid diverticulum morphology
Mus musculus, Mouse Genome Informatics, Mammalian Phenotype annotations of single-gene genotypes

any structural anomaly in the endodermal bud derived from the endodermal epithelium of the embryonic pharyngeal floor

Identifier: MP:0004662
Parent terms: is a abnormal thyroid gland development

Genes whose perturbation gives this phenotype (1):
- Pax8 (paired box 8): Pax8<tm1Pgr>/Pax8<tm1Pgr> PMID:9590297
